# GOBP_RESPONSE_TO_BLUE_LIGHT

Organism: Mus musculus
Source: MSigDB 2026.2.Mm, GO biological process

response to blue light

Members (5):
Cpt1b, Dct, Lcn2, Opn3, Tyr

Exact source: GO:0009637
